Decreased Circulating Sodium Level MP:0005634
Mus musculus, Enrichr library MGI Mammalian Phenotype Level 4 2024

Set type: genes associated with a phenotype
Resource: http://www.informatics.jax.org/

Genes (31):
- Abcg8 (ATP binding cassette subfamily G member 8)
- Art1 (ADP-ribosyltransferase 1)
- Asb5 (ankyrin repeat and SOCs box-containing 5)
- Bsnd (barttin CLCNK type accessory beta subunit)
- Cldn17 (claudin 17)
- Dusp4 (dual specificity phosphatase 4)
- Dync1i2 (dynein cytoplasmic 1 intermediate chain 2)
- Elk4 (ETS transcription factor ELK4)
- Farsa (phenylalanyl-tRNA synthetase, alpha subunit)
- Fkbp9 (FK506 binding protein 9)
- Grin2d (glutamate receptor, ionotropic, NMDA2D (epsilon 4))
- Insig1 (insulin induced gene 1)
- Mocs2 (molybdenum cofactor synthesis 2)
- Mzb1 (marginal zone B and B1 cell-specific protein 1)
- Ndufa8 (NADH:ubiquinone oxidoreductase subunit A8)
- Nfkb1 (nuclear factor of kappa light polypeptide gene enhancer in B cells 1, p105)
- Nr3c2 (nuclear receptor subfamily 3, group C, member 2)
- Plet1 (placenta expressed transcript 1)
- Polr2h (polymerase (RNA) II (DNA directed) polypeptide H)
- Sbsn (suprabasin)
- Scnn1b (sodium channel, nonvoltage-gated 1 beta)
- Scnn1g (sodium channel, nonvoltage-gated 1 gamma)
- Slc26a3 (solute carrier family 26, member 3)
- Slc35f5 (solute carrier family 35, member F5)
- Slc38a10 (solute carrier family 38, member 10)
- Slc4a4 (solute carrier family 4 (anion exchanger), member 4)
- Svep1 (sushi, von Willebrand factor type A, EGF and pentraxin domain containing 1)
- Trim9 (tripartite motif-containing 9)
- Txnip (thioredoxin interacting protein)
- Wnk4 (WNK lysine deficient protein kinase 4)
- Wwox (WW domain-containing oxidoreductase)
